GO term: rRNA (pseudouridine) methyltransferase activity
Species: Nakaseomyces glabratus CBS 138
Database: Gene Ontology annotations
Description: Catalysis of the transfer of a methyl group from S-adenosyl-L-methionine to a pseudouridine residue in an rRNA molecule.
Identifier: GO:0070037
Parent terms: is a rRNA methyltransferase activity
Aspect: molecular function
Evidence codes: IEA electronic annotation

Genes annotated directly (2):
- CAGL0B00220g: enables, IEA
- CAGL0E00363g: enables, IEA
